NEK1
Homo sapiens, miEAA, miRTarBase mature

microRNAs (5):
- hsa-miR-192-5p
- hsa-miR-21-5p
- hsa-miR-302a-5p
- hsa-miR-484
- hsa-miR-6507-3p
